Term: alopecia
Species: Homo sapiens
Database: DISEASES (Jensen lab), knowledge channel; confidence from 1 to 5
Description: A hypotrichosis that is characterized by a loss of hair from the head or body.
Identifier: DOID:987
Synonyms: AGA1; alopecia cicatrisata; alopecia cicatrisatas; androgenetic alopecia 1; Baldness; Female Pattern Baldness
Parent terms: is a hypotrichosis; is a Anatomical Pathological Conditions
Child terms with annotated genes: androgenic alopecia (1); T-cell immunodeficiency, congenital alopecia, and nail dystrophy (1); dermatopathia pigmentosa reticularis (1); Woodhouse-Sakati syndrome (1); alopecia areata (45)

Genes annotated directly (1):
- AR (androgen receptor): confidence 5, MedlinePlus

Further genes annotated to more specific terms (48):
AIRE, BTNL2, CCL2, CLEC16A, CTLA4, CYP27B1, DCAF17, ERBB3, FLG, FOXN1, HLA-A, HLA-C, HLA-DMB, HLA-DQA1, HLA-DQA2, HLA-DQB1, HLA-DQB2, HLA-DRA, HLA-DRB1, HLA-DRB5, HSPA1B, ICOS, IFNG, IKZF4, IL13,
IL16, IL1B, IL1RN, IL2, IL2RA, IL4, KLRK1, KRT14, LTA, MICA, MIF, MTHFR, NOS3, NOTCH4, PRDX5, PTPN22, RAET1L, STX17, TLR1, TNF, TRAF1, TSBP1, ULBP3
